eosinophil degranulation
Mus musculus, Gene Ontology annotations

The regulated exocytosis of secretory granules containing preformed mediators such as major basic protein, eosinophil peroxidase, and eosinophil cationic protein by an eosinophil.

Identifier: GO:0043308
Synonyms: eosinophil granule exocytosis
Parent terms: is a leukocyte degranulation; part of eosinophil activation involved in immune response; part of eosinophil mediated immunity
Aspect: biological process
Evidence codes: ISO sequence orthology; ISS sequence or structural similarity

Genes annotated directly (5):
- Ccl3 (C-C motif chemokine ligand 3): involved in, ISS
- Ighe (Immunoglobulin heavy constant epsilon): involved in, ISO
- Fcer1a (Fc receptor, IgE, high affinity I, alpha polypeptide): involved in, ISO
- Vamp2 (vesicle-associated membrane protein 2): involved in, ISO
- Vamp7 (vesicle-associated membrane protein 7): involved in, ISO; ISS PMID:14993220
